Organism: Homo sapiens
Source: miEAA, miRBase Seed family mature

microRNAs (1):
hsa-miR-5001-3p

microRNA set: UCUGCCU
